Organism: Homo sapiens
Source: Enrichr library Orphanet Augmented 2021
Set type: genes associated with a disease
Resource: http://www.orphadata.org/

Genes (101):
ADRM1, ALG3, APRT, ARMC6, ATG101, AUP1, BAX, BCL2L12, BOLA2B, BRMS1, C19orf48P, CCDC137, CCDC22, CTU2, DCTPP1, DDX28, DDX39A, DDX49, DPH2, DPP3, DUS3L, E2F4, EIF3G, EIF4EBP1, EIF5A,
EIF6, EXOSC5, FAM174C, FARSA, FASTKD4, FBL, FBXL6, FPGS, GFUS, HSD17B10, IFRD2, INTS5, IPO4, ITPA, KIF22, LSM7, LYPLA2, MAD2L2, MCRS1, MIIP, MRPL12, MRPL28, MRPL38, MRPS2, MTFP1,
NOB1, NOC4L, NOP2, NPM3, NR2C2AP, NT5C, NXT1, PFN1, PIH1D1, POLD1, PPP1CA, PPP4C, PQBP1, PRPF31, PSMB3, PUF60, RCE1, REEP4, RFXANK, RPL8, RPS2, RPS5, RPUSD1, RRP9, SARS2,
SDF2L1, SF3B4, SIRT6, SLC52A2, SNRPA, SNRPB, SSNA1, STRA13, TARBP2, TBL3, TEN1, THOC6, TMED1, TRAF2, TRMT1, TUFM, UQCC4, WDR18, WDR46, WRAP53, YDJC, YJU2, ZDHHC12, ZNF408, ZNF581,
ZNRD2

Gene list: THOC6-related developmental delay-microcephaly-facial dysmorphism syndrome ORPHA:363444
